Gene list: nih3t3
Species: Homo sapiens
Database: Harmonizome dataset GeneRIF Biological Term Annotations
Set type: biological term
Association: gene-biological term associations from literature-supported statements describing functions of genes
Measurement: association by literature curation

Genes (43):
- AATF (apoptosis antagonizing transcription factor)
- AKR1C1 (aldo-keto reductase family 1 member C1)
- ARHGEF16 (Rho guanine nucleotide exchange factor 16)
- BDNF (brain derived neurotrophic factor)
- BRAF (B-Raf proto-oncogene, serine/threonine kinase)
- CGB5 (chorionic gonadotropin subunit beta 5)
- CXCL1 (C-X-C motif chemokine ligand 1)
- DDR2 (discoidin domain receptor tyrosine kinase 2)
- ETS2 (ETS proto-oncogene 2, transcription factor)
- FASN (fatty acid synthase)
- GPI (glucose-6-phosphate isomerase)
- HDAC1 (histone deacetylase 1)
- HIF1A (hypoxia inducible factor 1 subunit alpha)
- IFIT2 (interferon induced protein with tetratricopeptide repeats 2)
- KIF5B (kinesin family member 5B)
- KLF5 (KLF transcription factor 5)
- KRAS (KRas proto-oncogene, GTPase)
- MAPK1 (mitogen-activated protein kinase 1)
- MAPK3 (mitogen-activated protein kinase 3)
- MCM9 (minichromosome maintenance 9 homologous recombination repair factor)
- MED28 (mediator complex subunit 28)
- MMP1 (matrix metallopeptidase 1)
- MMP2 (matrix metallopeptidase 2)
- MRTFA (myocardin related transcription factor A)
- NPM1 (nucleophosmin 1)
- NSD1 (nuclear receptor binding SET domain protein 1)
- PLAAT3 (phospholipase A and acyltransferase 3)
- PLK3 (polo like kinase 3)
- PML (PML nuclear body scaffold)
- PRDX5 (peroxiredoxin 5)
- RAD17 (RAD17 checkpoint clamp loader component)
- RASGRP2 (RAS guanyl releasing protein 2)
- RET (ret proto-oncogene)
- SGSM3 (small G protein signaling modulator 3)
- SPRY2 (sprouty RTK signaling antagonist 2)
- SRC (SRC proto-oncogene, non-receptor tyrosine kinase)
- SSTR2 (somatostatin receptor 2)
- STAT3 (signal transducer and activator of transcription 3)
- TGFB1 (transforming growth factor beta 1)
- TIMELESS (timeless circadian regulator)
- TNFAIP1 (TNF alpha induced protein 1)
- TRIO (trio Rho guanine nucleotide exchange factor)
- TRO (trophinin)
